Organism: Drosophila melanogaster
Source: Gene Ontology annotations
Aspect: biological process
Evidence codes: ISS sequence or structural similarity

Genes annotated directly (1):
- CG9636 (uncharacterized protein): involved in, ISS

GO term: negative regulation of macrophage cytokine production
Any process that decreases the rate, frequency or extent of macrophage cytokine production. Macrophage cytokine production is the appearance of a chemokine due to biosynthesis or secretion following a cellular stimulus, resulting in an increase in its intracellular or extracellular levels.
Identifier: GO:0010936
Parent terms: is a negative regulation of cytokine production involved in immune response; is a regulation of macrophage cytokine production
Regulates: negatively regulates macrophage cytokine production
